Metaphyseal undermodelling
Homo sapiens, Human Phenotype Ontology gene annotations

Lack of the normal diaphyseal constriction (thinning of long bones toward the midshaft area) giving the submetaphyseal areas an abnormally wide appearance.

Identifier: HP:6001098
Synonyms: Metaphyseal modeling defect; Undermodelled metaphyses
Parent terms: is a Abnormal metaphysis morphology

Genes with this phenotype in their diseases (1):
- PLOD2 (procollagen-lysine,2-oxoglutarate 5-dioxygenase 2): Bruck syndrome 2 (OMIM:609220)
